# ABalppaap

Organism: Caenorhabditis elegans
Source: WormBase anatomy annotations

embryonic cell

Genes expressed here (6):
- hlh-2 (Helix-loop-helix protein hlh-2): WBPaper00002826
- elt-6 (Transcription factor elt-6): WBPaper00040986; WBPaper00004833
- pes-1 (Forkhead box protein pes-1): WBPaper00001926
- egl-18 (Putative transcription factor egl-18): WBPaper00004833
- nhr-2 (Nuclear hormone receptor family member nhr-2): uncertain, WBPaper00002779
- hcp-3 (Histone H3-like centromeric protein hcp-3): uncertain, WBPaper00005281

Genes expressed here: WBPaper00040986 (18):
- swsn-7 (ARID domain-containing protein;SWI/SNF chromatin remodeling complex subunit swsn-7)
- myrf-2 (Myelin regulatory factor homolog 2, N-terminal)
- ceh-43 (Homeobox domain-containing protein;Homeobox protein ceh-43)
- die-1 (C2H2-type domain-containing protein)
- C25D7.10 (TPT domain-containing protein)
- lin-26 (Transcription factor lin-26)
- saeg-2 (Suppressor of activated egl-4 protein 2)
- zip-8 (bZIP transcription factor 8)
- dpy-31 (Zinc metalloproteinase dpy-31)
- ceh-41 (Homeobox domain-containing protein)
- alr-1 (Homeobox ARX homolog alr-1)
- egl-27 (Egg-laying defective protein 27;GATA-type domain-containing protein)
- ceh-21 (Homeobox protein ceh-21)
- moe-3 (CCCH-type zinc finger protein moe-3)
- dsl-1 (Delta-like protein dsl-1)
- pha-4 (Defective pharyngeal development protein 4)
- cdc-5L (Cell division cycle 5-like protein)
- R144.3 (C2H2-type domain-containing protein)

Identifier: WBbt:0006020
Parent terms: is a embryonic cell
